negative regulation of peptide secretion
Mus musculus, Gene Ontology annotations

Any process that stops, prevents, or reduces the frequency, rate, or extent of peptide secretion.

Identifier: GO:0002792
Synonyms: down regulation of peptide secretion; down-regulation of peptide secretion; downregulation of peptide secretion
Parent terms: is a regulation of peptide secretion; is a negative regulation of secretion
Regulates: negatively regulates peptide secretion
Child terms with annotated genes: negative regulation of peptide hormone secretion (76)
Aspect: biological process
Evidence codes: IDA direct assay; IEA electronic annotation; ISO sequence orthology

Genes annotated directly (4):
- Pyy (peptide YY): involved in, IDA (has regulation target Npy) PMID:12167864
- Npy2r (neuropeptide Y receptor Y2): involved in, IDA (has regulation target Npy) PMID:12167864
- Ptger4 (prostaglandin E receptor 4 (subtype EP4)): involved in, ISO
- Cd74 (CD74 antigen (invariant polypeptide of major histocompatibility complex, class II antigen-associated)): involved in, IEA; ISO

Further genes annotated to more specific terms (76):
Abcc8, Acvr1c, Adra2a, Anxa5, Cartpt, Ccn3, Chga, Crh, Crhbp, Crhr2, Drd2, Eny2, Epha5, Fam3d, Ffar4, Fkbp1b, Foxo1, Ghrl, Ghsr, Gnao1, Gnaz, Hadh, Hdac1, Hmgcr, Inhbb,
Irs1, Jagn1, Kalrn, Kcnb1, Kcnj11, Kcnj6, Kcnq1, Klf7, Lep, Madd, Map4k4, Midn, Mtnr1a, Mtnr1b, Mup1, Mup11, Mup2, Mup3, Mup4, Mup5, Ndufaf2, Nmu, Nmur1, Nos1, Npff,
Nucb2, Pde1c, Pde3b, Pde4c, Pde8b, Pfkl, Pim3, Pparg, Ppp3ca, Prkn, Psmd9, Ptger3, Ptpmt1, Ptpn11, Rest, Rptor, Sirt1, Sirt4, Srebf1, Srrm3, Stxbp5l, Sytl4, Tbc1d1, Ucp2, Uts2,
Vsnl1
